microRNA set: ABCC9
Species: Homo sapiens
Database: miEAA, NPInter mature

microRNAs (27):
- hsa-miR-514a-3p
- hsa-miR-4257
- hsa-miR-200b-3p
- hsa-miR-590-3p
- hsa-miR-548q
- hsa-miR-944
- hsa-miR-33a-3p
- hsa-miR-182-3p
- hsa-miR-217-5p
- hsa-miR-561-3p
- hsa-miR-582-3p
- hsa-miR-200a-3p
- hsa-miR-20a-3p
- hsa-miR-551b-3p
- hsa-miR-514b-3p
- hsa-miR-376b-3p
- hsa-miR-19a-3p
- hsa-miR-548c-3p
- hsa-miR-6807-3p
- hsa-miR-586
- hsa-miR-4298
- hsa-miR-19b-1-5p
- hsa-miR-376a-3p
- hsa-miR-367-3p
- hsa-miR-2113
- hsa-miR-640
- hsa-miR-154-3p
